GO term: natural killer cell mediated cytotoxicity
Species: Gallus gallus
Database: Gene Ontology annotations
Description: The directed killing of a target cell by a natural killer cell through the release of granules containing cytotoxic mediators or through the engagement of death receptors.
Identifier: GO:0042267
Synonyms: natural killer cell mediated cell death; natural killer cell mediated cell killing; NK cell mediated cell death; NK cell mediated cell killing; NK cell mediated cytotoxicity
Parent terms: is a leukocyte mediated cytotoxicity; is a natural killer cell mediated immunity
Aspect: biological process
Evidence codes: IEA electronic annotation

Genes annotated directly: involved in, IEA (7):
- LYST (lysosomal trafficking regulator)
- KIF5B (kinesin family member 5B)
- GRB2 (growth factor receptor bound protein 2)
- NFKBIZ (NFKB inhibitor zeta)
- LOC107050724 (proto-oncogene vav-like)
- PLEKHM2 (pleckstrin homology and RUN domain containing M2)
- PIK3R1 (phosphoinositide-3-kinase regulatory subunit 1)
